histone H2AXY142 kinase activity
Canis lupus familiaris, Gene Ontology annotations

Catalysis of the reaction: histone H2AX-tyrosine (position 142) + ATP = (histone H2AX-phosphotyrosine (position 142) + ADP. This reaction is the addition of a phosphate group to the serine residue at position 142 of histone variant H2AX.

Identifier: GO:0140801
Synonyms: gamma-H2AX-S142 kinase activity; histone H2AX-Y142 kinase activity; histone kinase activity (H2AX-Y142 specific)
Parent terms: is a protein tyrosine kinase activity; is a histone H2AX kinase activity
Aspect: molecular function
Evidence codes: IEA electronic annotation

Genes annotated directly (1):
- BAZ1B (bromodomain adjacent to zinc finger domain 1B): enables, IEA
